Organism: Homo sapiens
Source: DisGeNET, curated associations
Class: Pathologic Function

Associated genes (7):
- GRK2 (G protein-coupled receptor kinase 2): score 0.30; CTD; 1 papers
- SLC31A1 (solute carrier family 31 member 1): score 0.30; CTD; 1 papers
- GPX4 (glutathione peroxidase 4): score 0.30; CTD; 1 papers
- LIF (LIF interleukin 6 family cytokine): score 0.30; CTD; 1 papers
- UBE2N (ubiquitin conjugating enzyme E2 N): score 0.30; CTD; 1 papers
- PARG (poly(ADP-ribose) glycohydrolase): score 0.30; CTD; 1 papers
- LCMT1 (leucine carboxyl methyltransferase 1): score 0.30; CTD; 1 papers

Disease: Embryo Death
UMLS: C0752350
